Gene set: aplasia/hypoplasia of the breasts
Species: Homo sapiens
Database: Harmonizome dataset HPO Gene-Disease Associations
Description: Absence or underdevelopment of the breasts. (Human Phenotype Ontology, HP_0010311)
Link: http://compbio.charite.de/hpoweb/showterm?id=HP:0010311
Set type: phenotype
Association: gene-phenotype associations by mapping disease genes to disease phenotypes
Measurement: association by data aggregation

Genes (33):
- SPRY4 (sprouty RTK signaling antagonist 4)
- WDR11 (WD repeat domain 11)
- ANOS1 (anosmin 1)
- NSMF (NMDA receptor synaptonuclear signaling and neuronal migration factor)
- FGF8 (fibroblast growth factor 8)
- FGF17 (fibroblast growth factor 17)
- ORC6 (origin recognition complex subunit 6)
- HESX1 (HESX homeobox 1)
- SEMA3A (semaphorin 3A)
- KCTD1 (potassium channel tetramerization domain containing 1)
- PROK2 (prokineticin 2)
- TBX3 (T-box transcription factor 3)
- ANTXR1 (ANTXR cell adhesion molecule 1)
- FGFR1 (fibroblast growth factor receptor 1)
- SOX10 (SRY-box transcription factor 10)
- IL17RD (interleukin 17 receptor D)
- ORC1 (origin recognition complex subunit 1)
- ORC4 (origin recognition complex subunit 4)
- FEZF1 (FEZ family zinc finger 1)
- POC1A (POC1 centriolar protein A)
- IKBKG (inhibitor of nuclear factor kappa B kinase regulatory subunit gamma)
- HS6ST1 (heparan sulfate 6-O-sulfotransferase 1)
- LMNA (lamin A/C)
- PROKR2 (prokineticin receptor 2)
- CHD7 (chromodomain helicase DNA binding protein 7)
- DUSP6 (dual specificity phosphatase 6)
- KISS1R (KISS1 receptor)
- EFNB1 (ephrin B1)
- FLRT3 (fibronectin leucine rich transmembrane protein 3)
- CDC6 (cell division cycle 6)
- CDT1 (chromatin licensing and DNA replication factor 1)
- TP63 (tumor protein p63)
- TACR3 (tachykinin receptor 3)
